Organism: Homo sapiens
Source: Enrichr library DepMap CRISPR GeneDependency CellLines 2023
Set type: genes whose CRISPR knockout reduces the fitness of a cancer cell line
Resource: https://depmap.org/

Genes (588):
NDUFS3 ERCC4 JMJD6 PIGS LTF THOC6 H1-4 TTC9C MRPL16 TADA2A KDM5C PLA2G4D MRPS28 KLF16 PCNX3 TCERG1 NUDT16L1 PPP1R35 B4GALT3 EMC4 MIPEP TBC1D23 RDM1 CEP135 MED25
TAF11 KIFBP TNNT1 MRPL48 ATP5MC1 BRIP1 MAP2K2 FAF2 NUTM2A TOR2A FOXO3 AGO1 TOR1AIP2 GATB ATP23 ZNF511 RPE65 SWSAP1 COG6 RCC1L HOXA11 THRAP3 TM7SF2 DGKZ C1D
FAHD2A ZC3H13 WARS2 DARS2 HNRNPUL2 ARMC6 ASH1L PCDHGC3 COPRS NAMPT IMPDH2 KLF5 CEP97 UBR5 XPR1 INS MYH11 CNOT11 CYC1 XRCC2 ASCL5 RABAC1 MT2A ZFAND5 MRPL9
BARD1 TAF6L HOXD13 CPAMD8 HUS1 NFE2L2 TXNDC9 DNLZ USP19 PIK3R2 TLCD3B GPC2 REV3L CCDC184 COG4 GPX8 POLG2 TMX2 PDS5A VTI1B SLMAP HNRNPR INKA1 ZACN YPEL1
DROSHA TAF1D EML2 DVL1 KIAA1143 NFATC2IP NOA1 MDM2 EIF3L LUC7L2 PSMD9 SOX9 PPA2 POLQ DDN ZBTB39 TRNAU1AP PTAR1 HNRNPA2B1 MARCHF9 PROCA1 NDUFA6 LIAS NDUFV1 SDF2L1
ZMIZ1 ZZZ3 CACNA1G TULP1 EPOP AKIRIN1 PDE12 SUZ12 CCDC137 LTB4R KCNJ9 MECOM STN1 SCAND1 TMEM44 GZMB TLCD1 RNF168 SREK1 EML6 SMIM7 MARCHF5 MBTD1 PLEKHM1 REST
MRPS35 TEDC2 VMA21 LST1 HAP1 TMEM41B PAQR3 ATP1B3 RSAD1 RAC3 NFRKB PPM1J NDUFA12 ODF1 NOTO RAD54L VWCE INTS10 FOXRED2 FAM219A BTAF1 KHDRBS1 HK2 PSPC1 TXNRD1
SEPHS2 PIN4 TSEN34 PRDM10 EDC4 ZMYM2 SCG5 SLC4A1AP SCYL1 LARP6 FANCF MZF1 LLPH FAM50A SIGMAR1 ADSS2 POLR2M TAF13 OVGP1 ZSWIM7 TBC1D10C SLC6A8 SLC25A28 UBE2Q1 NDUFAF3
RAD51B EXOC8 OR4N2 DOLK PTGER3 AURKAIP1 GIPR MANF RPP25L ZFR MEAF6 MYG1 MED19 UCK1 TMEM167A IGFBP3 SSBP1 MATN1 SDHAF2 OR4D2 PBX2 NFKBIE SUCLG1 TMEM230 MPHOSPH8
FLNB PDCD5 GALK1 KRTAP4-3 MRPL50 SRRM2 B3GAT2 SGCE IGFBP6 MEN1 CCNE1 CKAP2 ICE2 H2AC25 POLG INHBE ABRAXAS1 CORO6 PTTG1 PRPF39 FAR2 WDR54 PSD4 CHKA POLE3
POC1A PRORP SLC2A1 LMTK2 SMCHD1 HSD17B10 WDR48 SELENOH MTIF2 CMTR2 BDH2 TRAPPC6A TMEM106A SETDB1 SFR1 GLI1 FADD TAMALIN DNAJA1 PPP1R3E VCPKMT CHTF18 COQ2 DACT3 SINHCAF
RBM10 USE1 MEMO1 CLK2 SERINC4 NME2 CCSAP COG5 BIRC6 PSMD10 DTD2 LAGE3 PRRC2A DPY30 GLRX5 TUBG2 CLDN19 SEPSECS WDR26 NCKAP1 RPRD2 MFSD11 USF2 KATNB1 DIPK1A
PCSK9 UQCC2 SCNM1 SNRPA EPB42 PAQR6 FANCI SYNCRIP MYBL2 SLC35D1 METTL17 BRCA2 ARMC10 H2AC21 MRPL19 EEF1AKMT2 NDUFS2 PAX8 H3C1 TRAF4 KAT2A CTSF ENO1 MRPS30 PPM1N
PTMS OS9 TUBE1 RAVER1 IBA57 CYB561 PIAS4 PPIH TADA1 RHNO1 PHF12 NFE2L3 BAD RSRC2 IPO4 SWI5 NISCH ADAM11 PMVK PYGL LMNA TBX21 COA7 PIGY ZIC2
TRIM61 PEX1 TRIM45 NPHS1 TSFM PMP22 HARS2 TACC3 RELA GOLGA6B MBTPS2 PARL CEP131 C1QBP GCN1 PYURF POLR1G MARCHF4 SPACDR H1-2 UQCC1 ATM TRIT1 F11R MIMS1
SHLD2 ARL13B SMURF2 TOX4 ISYNA1 TWF2 TIMMDC1 METTL23 VEZF1 ZNF469 LEMD3 SETD9 CACNB3 UGCG BCKDHB NFYA PSMG1 PSTK DKK1 DNM1 HSPA4 ARL4D MAST1 KPNA2 TSLIG3C
TEFM HCFC1R1 UBE2S CKS2 SCUBE3 CAPRIN1 APC KLHDC8A ADGRG1 TRIM9 SELENOK UQCRQ NIPSNAP1 CRLF3 SIX1 COX5B EEF1AKMT3 RAD23A PEF1 ANKS6 PTBP1 CA5A H2BC18 RELT RTN3
MRPS31 NSMCE2 ARMC5 ARID1B HSD17B12 SMARCA4 TNFRSF12A ADAMTS10 SUPT7L TXNL1 MRPL46 XRCC1 BCAP31 MRPS6 MRPS7 ATP5ME CPOX CC2D1B EED NASP CD276 SPTSSA MRPS18B CSDE1 KMT5B
C17orf58 MAP1LC3A MRPL54 SNAP29 SGPP1 TRUB2 GLRX3 TMSB10 CRH NDUFA5 TSGA10 TDP2 TKT AVEN FERMT2 CHST8 CCDC71L NDUFA2 PGBDF DSCC1 CCDC62 PHF8 MTRF1L PUM1 GATC
COMTD1 FANCD2 GDF11 AMFR ATP5PO GATAD2A PSMB11 MRPL17 MAST3 MYO18A MRPL14 NOAZFP THAP5 BRCA1 KMT2A HJV MAIP1 SHC1 WDR4 GOT2 FANCM COPS9 PCIF1 MRPS27 E2F3
WRN SCN1B SUPT3H PTDSS1 IPO5 C19orf38 CENPX BRI3 FAM76B IL4I1 ZFC3H1 RPUSD2 CEP295 UQCC3 BCAS3 RFXANK GPR137C KIDINS220 IGFBP7 PC ZNRD2 GNAQ STIP1 TEN1 MRPS2
FZR1 PNKD BRMS1 LAMTOR4 POFUT4 NR2C2AP RSPH9 TPH2 NDUFB4 SPAG8 NAF1 CD164 ASF1B FAAP20 HSF1 CENPF OR4C46 OR2C3 CITED4 MPC2 LDLRAD1 TSLIG3B XXYLT1 MRPL18 NDUFB6
SERF2 C18ORF21 ADRM1 BMAL2 COX11 NSD2 HDIP1 TIPRL SIGLEC11 CTAGE9 TCEA1 RPUSD4 SPATS1 ZZEF1 SLC35B2 PRCC ERBB2 PIGH COX10 PUS7 CTXN1 SLX4 UBE2O NARS2 BMF
FSCN2 BRD7 HOXA9 METTL1 AP3B1 ADGRA3 MT1X SIRT2 ZMYND10 EVI5L COASY TMEM127 ABHD11

Set: Ishikawa (Heraklio) 02 ER-
